Structure: P10.ppa
Species: Caenorhabditis elegans
Database: Alliance of Genome Resources curated wild-type expression
Description: post-embryonic cell of pedigree P10.ppa
Identifier: WBbt:0007222
Parent terms: is a post-embryonic cell

Genes expressed here (1):
- mab-5 (Homeobox protein mab-5): (Nematoda Life Stage, immunohistochemistry) PMID:8103754
